# catechol

Organism: Homo sapiens
Source: DSigDB
Evidence: PubChem bioassay activity

Targets (19):
- AHR (aryl hydrocarbon receptor): AhR Potency (uM) 28.3743 uM; AhR Potency (uM) 43.8058 uM; Potency 49.1509 uM; Potency 61.1306 uM
- ALDH1A1 (aldehyde dehydrogenase 1 family member A1): Potency 14.1254 uM; Potency 17.7828 uM
- ALOX15 (arachidonate 15-lipoxygenase): Potency 15.8489 uM
- CYP19A1 (cytochrome P450 family 19 subfamily A member 1): Potency 27.6396 uM
- EHMT2 (euchromatic histone lysine methyltransferase 2): Potency 1.2589 uM; Potency 1.5849 uM; Potency 1.7783 uM
- ESR1 (estrogen receptor 1): Potency 5.0119 uM; Potency 49.5599 uM; Ratio Potency (uM) 52.5156 uM; Ratio Potency (uM) 54.9544 uM
- FEN1 (flap structure-specific endonuclease 1): Potency 5.9728 uM
- GLS (glutaminase): Potency 1.9953 uM
- HIF1A (hypoxia inducible factor 1 subunit alpha): Potency 12.5893 uM
- HPGD (15-hydroxyprostaglandin dehydrogenase): Potency 11.2202 uM; Potency 17.7828 uM
- HSP90AA1 (heat shock protein 90 alpha family class A member 1)
- L3MBTL1 (L3MBTL histone methyl-lysine binding protein 1): Potency 17.7828 uM
- MPHOSPH8 (M-phase phosphoprotein 8): Potency 79.4328 uM
- MTOR (mechanistic target of rapamycin kinase): Potency 10.3992 uM
- NFE2L2 (NFE2 like bZIP transcription factor 2): Ratio Potency (uM) 20.4766 uM; Potency 29.8493 uM; Potency 30.6379 uM; Ratio Potency (uM) 39.9514 uM
- NR3C1 (nuclear receptor subfamily 3 group C member 1): Potency 35.4813 uM
- POLB (DNA polymerase beta): Potency 39.8107 uM
- POLI (DNA polymerase iota): Potency 79.4328 uM
- POLK (DNA polymerase kappa): Potency 50.1187 uM
